Organism: Homo sapiens
Source: Enrichr library DepMap WG CRISPR Screens Sanger CellLines 2019
Set type: genes whose CRISPR knockout reduces the fitness of a cancer cell line
Resource: https://depmap.org/

Genes (157):
AAR2 ACO2 ACTB AP1G1 AP3S1 ARPIN-AP3S2 ATP5F1B ATP5PB BAZ1B BMPR1A BORA C1D CAD CAPZA2 CCDC38 CCDC82 CD9 CENPQ CFL1 CKS2 CMIP COX7C CTNNB1 CTPS1 CYB5R4
DDX51 DEFB4A DHPS DNAJA1 EAPP EEF1E1 EEF1G EIF4G1 ELP2 ELP5 ERGIC2 ERI1 EXTL2 FAM133B FASN FBXO11 FDPS FLCN FLII FPGS FURIN GFPT1 GML GRK2 GTF2H4
GYPE H2BC18 H2BC21 H3C15 HEPN1 HGS HIGD1A HMGN5 HSBP1 HSF2 IGF1R IREB2 IRF2BP2 IRS2 ISCA1 ISCA2 KBTBD2 KCNA2 KDM5C KIF14 KLF5 KRTAP9-2 KRTAP9-6 LIMS4 LLPH
LYRM7 MAGOHB MCTS1 MED12 MED19 MED23 METAP1 MICOS10 MIOS MIX23 MLST8 MVD MYH9 NDOR1 NDUFA5 NDUFB10 NDUFS5 PA2G4 PDCD2 PFN1 PIGH PIK3CA PLA2G10 PNISR PPAT
PPP4R3A PRB1 PRKAG2 PSMG2 PTMS RAB10 RBM48 RCN1 RICTOR RPL29 RRAGC S100G SLC44A3 SLC4A7 SMAD4 SMS SNAP23 SNRNP48 SNRPC SPANXA2 SPANXC SPINT1 STX4 SUZ12 TAS2R42
TAS2R46 TBP TCEAL7 TCF7L2 THG1L TICAM2 TIMM22 TIPRL TOMM20 TPRKB TTC4 TUBB4B UGT2B15 UQCRH VDAC2 VNN2 VPS16 WAPL WDR46 WDR73 WFDC11 WFDC13 XRCC2 YEATS4 YWHAE
ZMAT5 ZNF285 ZNF404 ZNF429 ZNF486 ZNF596 ZNF91

Set: HT-55
